Organism: Homo sapiens
Source: Harmonizome dataset HMDB Metabolites of Enzymes
Set type: metabolite
Association: protein-metabolite associations by manual literature curation
Measurement: association by literature curation

Genes (77):
- ABCB4 (ATP binding cassette subfamily B member 4)
- PLA2G4A (phospholipase A2 group IVA)
- ATP8B2 (ATPase phospholipid transporting 8B2)
- PLA2G12B (phospholipase A2 group XIIB)
- LCAT (lecithin-cholesterol acyltransferase)
- PLSCR4 (phospholipid scramblase 4)
- LPCAT1 (lysophosphatidylcholine acyltransferase 1)
- PLD4 (phospholipase D family member 4)
- PCYT1A (phosphate cytidylyltransferase 1A, choline)
- ATP8A1 (ATPase phospholipid transporting 8A1)
- PNPLA6 (patatin like domain 6, lysophospholipase)
- PLA2G5 (phospholipase A2 group V)
- PLA2G3 (phospholipase A2 group III)
- PCTP (phosphatidylcholine transfer protein)
- APOA5 (apolipoprotein A5)
- ATP10A (ATPase phospholipid transporting 10A (putative))
- BDH1 (3-hydroxybutyrate dehydrogenase 1)
- PLD3 (phospholipase D family member 3)
- PLA2G10 (phospholipase A2 group X)
- PITPNM2 (phosphatidylinositol transfer protein membrane associated 2)
- ATP8B4 (ATPase phospholipid transporting 8B4 (putative))
- ATP10D (ATPase phospholipid transporting 10D (putative))
- PLA2G4C (phospholipase A2 group IVC)
- PTDSS1 (phosphatidylserine synthase 1)
- PLA2G2D (phospholipase A2 group IID)
- ATP11C (ATPase phospholipid transporting 11C (ATP11C blood group))
- ATP8B1 (ATPase phospholipid transporting 8B1)
- PLA2G2F (phospholipase A2 group IIF)
- PLD1 (phospholipase D1)
- LYPLA2 (lysophospholipase 2)
- PLTP (phospholipid transfer protein)
- MOGAT2 (monoacylglycerol O-acyltransferase 2)
- PLA2G2E (phospholipase A2 group IIE)
- PLA2G6 (phospholipase A2 group VI)
- PCYT1B (phosphate cytidylyltransferase 1B, choline)
- ATP8A2 (ATPase phospholipid transporting 8A2)
- PLSCR1 (phospholipid scramblase 1)
- PLSCR2 (phospholipid scramblase 2)
- PLSCR5 (phospholipid scramblase family member 5)
- LYPLA1 (lysophospholipase 1)
- PLA2G2C (phospholipase A2 group IIC)
- PLA2G15 (phospholipase A2 group XV)
- PLD2 (phospholipase D2)
- PEBP4 (phosphatidylethanolamine binding protein 4)
- PLA2G4B (phospholipase A2 group IVB)
- PITPNB (phosphatidylinositol transfer protein beta)
- PEBP1 (phosphatidylethanolamine binding protein 1)
- PLA2G2A (phospholipase A2 group IIA)
- ATP10B (ATPase phospholipid transporting 10B (putative))
- PITPNM1 (phosphatidylinositol transfer protein membrane associated 1)
- CHPT1 (choline phosphotransferase 1)
- PLA2G4F (phospholipase A2 group IVF)
- CLC (Charcot-Leyden crystal galectin)
- SCGB1A1 (secretoglobin family 1A member 1)
- PEMT (phosphatidylethanolamine N-methyltransferase)
- SGMS1 (sphingomyelin synthase 1)
- PLA2G12A (phospholipase A2 group XIIA)
- PITPNA (phosphatidylinositol transfer protein alpha)
- PLA2G4D (phospholipase A2 group IVD)
- ARFGAP1 (ARF GTPase activating protein 1)
- LPCAT2 (lysophosphatidylcholine acyltransferase 2)
- ATP11A (ATPase phospholipid transporting 11A)
- LRAT (lecithin retinol acyltransferase)
- PLSCR3 (phospholipid scramblase 3)
- CHKA (choline kinase alpha)
- SGMS2 (sphingomyelin synthase 2)
- CEPT1 (choline/ethanolamine phosphotransferase 1)
- ATP8B3 (ATPase phospholipid transporting 8B3)
- PLB1 (phospholipase B1)
- PLA2G4E (phospholipase A2 group IVE)
- ATP9A (ATPase phospholipid transporting 9A)
- PITPNM3 (PITPNM family member 3)
- LPCAT3 (lysophosphatidylcholine acyltransferase 3)
- PLD6 (phospholipase D family member 6)
- PLCD3 (phospholipase C delta 3)
- PLA2G1B (phospholipase A2 group IB)
- ATP11B (ATPase phospholipid transporting 11B (putative))

Gene list: PC(20:2(11Z,14Z)/22:2(13Z,16Z))
Link: http://www.hmdb.ca/metabolites/HMDB08350
